Organism: Homo sapiens
Source: DisGeNET, curated associations
Class: Neoplastic Process

Associated genes (507):
MET, TP53, CASP8, CTNNB1, PIK3CA, HNF1A, AXIN1, APC, CDKN2A, IGF2, IGF2R, KRAS, CCNE1, CDK1, FOXM1, GPC3, MYC, ABCB1, PTEN, PTGS2, PTK2, SKP2, TERT, TGFA, HTATIP2,
GNMT, HAMP, ARID2, CDKN3, ABCB4, MECP2, IQGAP2, NR1H4, ARID1B, A2M, HRAS, NFE2L2, SERPINA1, STAT4, DEPDC5, IDH1, CDK14, SPRTN, ACTB, AFP, APEX1, BIRC5, APOA1, AR, CCND1,
RUNX3, CCNB1, CD34, CDK4, CDKN1B, CEBPA, CRP, CYP1A1, CYP1A2, CYP2B6, CYP2E1, ACE, E2F1, EGF, EGFR, EGR1, EPHX1, EPO, ESR1, EZH2, F2, FASN, FBP1, FOS, MTOR,
GAPDH, GJB1, GLI1, GLUL, GSTM1, GSTP1, HGF, HSPA5, HSPB1, IFNA1, IGF1, IGF1R, IL6, CXCL8, IRS1, JUN, STMN1, MAGEA1, MAT1A, MKI67, MMP2, MMP9, NEK2, NME1, NOTCH3,
PDGFRL, PKM, PLK1, PPARG, RAC1, RB1, CXCL12, SFRP1, SLC2A1, SLC5A5, SREBF1, STAT1, AURKA, TGFB1, THY1, TLR4, TNF, ARID1A, NR0B2, TNFSF10, SOCS3, FGF19, YAP1, UBD, HPSE,
COPS5, CD274, AKR1B10, MIR122, HOTAIR, MICA, NAT2, CEBPB, LPA, MAGEA3, SCD, SOD2, TFPI2, ATG7, MAGEC2, BCL2L1, BRAF, FOSB, HSPA9, CCN1, PCK1, SLC22A1, VIPR1, BTG2, AURKB,
GDF15, KMT2B, PCLAF, IGF2BP1, UHRF1, ATM, CYLD, ENO1, MAD2L1, MCM2, PRDX2, TOP2A, TYMS, PTTG1, CCR1, CYP17A1, DPYD, ACSL4, KIFC1, KMT2A, PGK1, RARA, ROBO1, MELK, TPX2,
KIF4A, RACGAP1, E2F8, ACACA, ACOX1, ADRA1A, CA2, CD5L, CDC20, CDC25C, CDH13, GHR, HOXA13, MPO, MYBL2, NFKBIA, PRDX1, RRM2, AXIN2, IRS2, IQGAP1, PRC1, CD163, ISG15, DEPDC1,
PBK, CD276, CDCA5, CDKN2C, CEBPD, CYP2C8, DCN, FGF4, PDIA3, HMGCR, IL1RN, IRF2, MT1A, PDK4, PHB1, SSX1, TTK, ZFP36, FCN3, SOCS2, EXO1, TRIP13, DLGAP5, KIF14, NDC80,
IGF2BP3, ESM1, MLXIPL, NUSAP1, YTHDF2, CEP55, NCAPG, CSMD1, ARHGEF39, MIR539, MIR615, ADRA2B, BUB1, BUB1B, CDC6, CENPF, RCAN1, ECT2, FCN2, FGF3, HMGB2, HOXA10, MT1E, MT1F, RPS6KA3,
SLC2A2, SREBF2, UCHL1, TAGLN2, TRIM24, APLN, CCNB2, SLIT2, ADAMTS1, TROAP, FST, CAP2, LYVE1, UBE2C, ADAMTS13, MTBP, UBE2T, GMNN, ANLN, HJURP, KIF18A, BCO2, SKA1, ASPM, MIR885,
ADH4, ANXA4, BID, CBR1, CENPA, CENPE, COMT, CTSD, CYP4A11, EGR2, FABP5, FANCD2, GDF2, GNAO1, SFN, GYS2, HGFAC, HOXD9, IL1RAP, LIFR, ME1, MVK, NNMT, PDGFB, PITX1,
CCL14, SHH, TALDO1, TCF19, TSC1, NR1H2, MARCO, INPP4B, DIRAS3, PKMYT1, KIF23, CXCL14, CPEB3, FLVCR1, PYCARD, HERC5, ZDHHC2, CLEC1B, GTSE1, DTL, TCIM, KIF15, KMT2C, HHIP, WDR76,
SACK1D, CDCA3, NUF2, VASN, IQGAP3, ASPG, ACLY, ACO2, APOF, APCS, RND3, C9, COL15A1, CP, CRHBP, CSPG4, ECM1, CELSR3, GNAZ, HMMR, MAGEA6, MAPT, MT2A, TONSL, CFP,
MED1, PTH1R, RPS6, CCL3, TGM3, TH, TST, UMPS, VCAM1, ZIC2, ZNF23, CHAF1B, EIF3H, CCNA1, ARHGAP11A, DNAJC6, KIF20A, ERP29, ZWINT, PARK7, ACKR5, VSIG4, SCAP, CEP131, NCAPH,
HAO2, LRRC1, MCM10, STAB2, DEPDC1B, MTUS1, CENPM, EPS8L3, KDM8, RTP3, TATDN1, MFSD2A, ZIC5, THEM4, JDP2, UROC1, TTC36, BMPER, OIT3, NLRC3, SKA3, SLC25A47, LINC00221, ADD1, CCNF,
CETP, DBH, AKR1C2, DNASE1L3, ETFA, FDFT1, GABRD, GPM6A, HSD3B2, IGBP1, IGFALS, ITIH3, KCNN2, KIF11, LCAT, LETM1, MSH5, ORC1, PGD, SERPINA4, PKP1, PPP1R1A, PYGL, PZP, RRM1,
TK1, UBE2E2, CDC45, SRPX, RAD54L, MBTPS1, USP2, LRAT, PRDX6, GINS1, KBTBD11, TRAIP, CLEC4M, TACC3, ATP5PD, COLEC10, LILRB5, KIF2C, INMT, PHLDA1, PAMR1, OLFML2B, EHD3, AADAT, CYP39A1,
PLAC8, MBTPS2, TMEM70, CDCA8, FANCI, NEIL3, LRRC59, ASF1B, EAF2, PLXDC1, CLTRN, SPC25, GPR158, GBA3, CSRNP1, SLC26A6, CENPU, DIPK2B, FBXL18, MOGAT2, TEDC2, CDT1, PITPNM3, PLVAP, ANGPTL6,
MRO, ZIC4, CNDP1, RSPO3, ADGRG7, CNTNAP4, TSLP, PNPT1, FATE1, TICRR, TIMD4, RNF157, DCAF4L2, PPP4R3C, KIF18B, CCBE1, CKAP2L, CDCA2, OLFML2A, COX7B2, WDR62, CLEC4G, FAM111B, CENPW, SLC22A10,
FAM180A, C14orf180, MIR520B, XAGE1B, RUMY2, INS-IGF2, NKILA

Disease: Liver carcinoma
UMLS: C2239176
